dorsal root ganglion
Danio rerio, Alliance of Genome Resources curated wild-type expression

Trunk ganglion which is located adjacent to the spine on a dorsal root and contains the cell bodies of afferent sensory nerves.

Identifier: ZFA:0000200
Synonyms: dorsal root ganglia; DRG
Parent terms: is a anatomical entity; is a trunk ganglion
Aspect: zebrafish anatomy

Genes expressed here (22):
- alcama (activated leukocyte cell adhesion molecule a): (Larval:Day 4, immunohistochemistry) PMID:10102505; (Larval:Days 14-20, immunohistochemistry) PMID:10102505
- cadm3 (cell adhesion molecule 3): (Hatching:Long-pec, RNA in situ) PMID:18095341
- calb2b (calbindin 2b): (Adult, immunohistochemistry) PMID:18173770
- cbfb (core-binding factor subunit beta): (Larval:Protruding-mouth, RNA in situ) PMID:28708822
- cdh6 (cadherin 6): (Pharyngula:High-pec, RNA in situ) PMID:16258934
- chga (chromogranin A): (Larval:Days 7-13, RNA in situ) PMID:18586978; (Hatching:Long-pec, RNA in situ) PMID:18586978; 4 more
- drgx (dorsal root ganglia homeobox): (Larval:Protruding-mouth, RNA in situ) PMID:17045851
- elavl3 (ELAV like RNA binding protein 3): (Larval:Protruding-mouth, immunohistochemistry) PMID:16162652
- fgf13a (fibroblast growth factor 13a): (Larval:Protruding-mouth, RNA in situ) PMID:27593944
- gap43 (growth associated protein 43): (Adult, RNA in situ) PMID:16098761
- isl2a (ISL LIM homeobox 2a): (Pharyngula:Prim-5, RNA in situ) PMID:23902762
- l1camb (L1 cell adhesion molecule, paralog b): (Adult, RNA in situ) PMID:16098761
- neurod1 (neuronal differentiation 1): (Pharyngula:Prim-25, RNA in situ) PMID:18599505
- neurog1 (neurogenin 1): (Hatching:Long-pec, RNA in situ) PMID:22296847; (Pharyngula:Prim-25, RNA in situ) PMID:16364284; 2 more
- ngfra (nerve growth factor receptor a (TNFR superfamily, member 16)): (Hatching:Long-pec, RNA in situ) PMID:19041397
- pcp4a (Purkinje cell protein 4a): (Juvenile:Days 30-44, RNA in situ) PMID:16506201
- prkcaa (protein kinase C, alpha, a): (Larval:Days 7-13, immunohistochemistry) PMID:17403595
- runx3 (RUNX family transcription factor 3): (Larval:Protruding-mouth, RNA in situ) PMID:28708822
- scn8aa (sodium channel, voltage gated, type VIII, alpha subunit a): (Hatching:Pec-fin, RNA in situ) PMID:16615064; (Larval:Protruding-mouth, RNA in situ) PMID:18729213; 1 more
- socs4 (suppressor of cytokine signaling 4): (Pharyngula:Prim-5, RNA in situ) PMID:35204004
- sox10 (SRY-box transcription factor 10): (Hatching:Long-pec, RNA in situ) PMID:23667588
- terf2 (telomeric repeat binding factor 2): (Larval:Protruding-mouth, RT-PCR) PMID:28437249; (Pharyngula:Prim-5, RNA in situ) PMID:28437249
